Organism: Bos taurus
Source: Gene Ontology annotations
Aspect: biological process
Evidence codes: IBA biological aspect of ancestor; IEA electronic annotation; ISS sequence or structural similarity

Genes annotated directly (3):
- SFXN1 (sideroflexin 1): involved in, ISS
- SLC1A4 (solute carrier family 1 member 4): involved in, IBA
- SFXN3 (sideroflexin 3): involved in, IEA

Further genes annotated to more specific terms (2):
SLC38A2, SLC38A5

GO term: L-serine transport
The directed movement of L-serine, the L-enantiomer of 2-amino-3-hydroxypropanoic acid, into, out of or within a cell, or between cells, by means of some agent such as a transporter or pore.
Identifier: GO:0015825
Parent terms: is a L-amino acid transport; is a serine transport
Child terms with annotated genes: L-serine import across plasma membrane (2)
